# PMC5323210-oncotarget-07-66003-s003.xlsx-Up CKI2mgVSCtrl 24hr-Gene ID

Organism: Homo sapiens
Source: Enrichr library Rummagene signatures
Set type: gene sets mined from supplementary tables of open-access papers
Resource: https://rummagene.com/

Labelled up (725):
A1BG, AAMDC, ABCB6, ABHD4, ABLIM3, ABTB1, ACSS2, ADA, ADCK5, ADM2, ADRA2C, AGBL5, AKR1B1, AKR1B10, AKR1B15, AKR1C1, AKR1C2, AKR1C3, AKR1C4, ALDOC, AMDHD2, ANAPC11, ANG, ANXA2, ANXA2P2,
AP2S1, APBA3, APLP1, APOE, ARHGAP4, ARHGAP45, ARHGEF16, ARHGEF25, ARL2, ARL8A, ARMH1, ARSA, ASIC4, ASNS, ASS1, ATF4, ATG101, ATG4D, ATOSB, ATOX1, ATP5F1E, ATP5F1EP2, ATP5MC3, ATP5MG, ATP5MGL,
ATP5MJ, ATP5MK, ATP6V0B, ATP6V0E1, ATP6V0E2, ATP6V1F, B2M, B3GALT4, B3GAT3, B9D1, BACE2, BAD, BAIAP3, BBC3, BCO1, BEST1, BEX1, BEX2, BICDL2, BIN1, BLVRB, BMF, BNIP3, BOLA2, BOLA2B,
BRI3, BSCL2, BSDC1, BSPRY, BTN2A1, BTN2A2, BTN2A3P, C2, CARD19, CARHSP1, CBR1, CCDC167, CCDC71L, CCM2L, CCNJL, CD63, CD99, CDC25B, CDC34, CDH24, CDK18, CDK5, CDK5R2, CDKN2D, CDR2L,
CERS4, CHCHD10, CHPF2, CIB1, CKB, CKS2, CLCN7, CLDN3, CLDN4, CLEC7A, CLIC1, CLIC3, CLIP2, CLIP3, CLN3, CLSTN3, CLTA, CMBL, CMC2, CNN2, CNPY2, CNPY4, COL1A1, COMMD3, COMMD6,
COPRS, COQ8B, COX14, COX4I1, COX5A, COX6A1, COX7A2, COX7A2L, COX7A2P2, COX7B, COX7C, COXFA4, COXFA4L2, CRB3, CREB3, CRTAP, CSTB, CTNS, CTSA, CTSL, CTSV, CUTA, CUTC, CYB5A, CYGB,
CYP1A1, CYP1A2, CYP1B1, CYP4F11, CYP4F12, CYP4F2, CYSTM1, DAD1, DBP, DCXR, DDAH2, DDIT3, DDIT4, DEDD2, DEF8, DGCR6, DGCR6L, DGUOK, DHRS7, DIO1, DLX2, DMKN, DNAAF3, DNAJC19, DNASE1L1,
DRAM2, DRAP1, DUSP23, DVL1, DVL1P1, DVL2, DYNLRB1, DYNLT2B, DYRK1B, EDC3, EDEM2, EEF1D, EFNA3, EGLN2, EIF1, EIF4EBP1, ELOB, EMC3, EML2, EMP3, EOLA1, EOLA2, EPHX1, EPOR, ERG28,
ERP29, ESPN, ESRRA, ETHE1, EVA1B, FADS3, FAM131A, FAM131C, FAM174A, FAM177A1, FAM229B, FAM89B, FBXL15, FBXO2, FBXO44, FKBP2, FLOT1, FLYWCH1, FOXN3, FOXO4, FSCN1, FTH1, FTL, FXYD3, G6PD,
GABARAP, GABARAPL1, GABARAPL2, GABARAPL3, GADD45A, GADD45G, GCHFR, GDF15, GDPD1, GDPD3, GET4, GIPC1, GIT1, GLMP, GLRX5, GM2A, GMPR, GNL1, GNPDA1, GPC1, GPR108, GPR137, GPRC5C, GPX2, GPX3,
GPX4, GRID2IP, GRIN3B, GRN, GSN, GSTM3, GSTM4, GTPBP2, GUK1, H2AC25, HAGH, HAX1, HCFC1R1, HDDC3, HEBP2, HES7, HINT1, HLA-DMA, HMG20B, HMOX1, HMOX2, HPCAL1, HS1BP3, HSD17B14, HSPA1A,
HSPA1B, IFI27, IFI27L1, IFI27L2, IFI30, IFRD1, IFT20, IFT27, IL17RC, ILK, INO80B, INPP5K, IPO13, IQCN, IRF2BPL, ISL2, ISY1, ISY1-RAB43, ITPKC, JDP2, JOSD2, JTB, KCNK3, KCNMB4, KCNS3,
KIF1A, KIF3C, KLC3, KLC4, KLHDC3, KLHDC8B, KLHL7, KLRG2, KNDC1, KRT17, KYAT1, LAMTOR4, LAMTOR5, LDAF1, LDHD, LETMD1, LGALS3, LIMK1, LIN7B, LITAF, LMTK3, LOXL2, LPCAT4, LRRC28, LSM10,
MAD2L2, MAF, MAF1, MAFG, MAN2B1, MAP2K2, MAP3K10, MAPRE3, MARK4, MAST1, MB, MCOLN1, MEAK7, MED31, METRNL, METTL22, METTL23, METTL25B, METTL27, MFGE8, MGAT4B, MGST3, MIB2, MICA, MICB,
MICOS13, MIEF2, MIEN1, MIIP, MKNK2, MLLT11, MMP17, MPC1, MPLKIP, MPST, MPV17L2, MRPL10, MRPL33, MRPL34, MRPL41, MRPL55, MSRB1, MT1X, MT2A, MTFR1L, MXD4, MXRA7, MYL6B, NAA20, NANOS1,
NATD1, NCKIPSD, NDRG1, NDRG3, NDUFA1, NDUFA2, NDUFAB1, NDUFB7, NECAB3, NEDD8, NENF, NEU1, NFKBIL1, NINJ1, NKPD1, NOP10, NOP53, NOS3, NPAS1, NPC2, NQO1, NQO2, NRBP1, NSMF, NTAN1,
NUPR1, NXPH4, OCEL1, ORAI3, OSER1, OSGIN1, OST4, OVOL1, OXLD1, P2RY6, P3H1, P4HA2, PALM, PANX2, PARD6A, PBXIP1, PC, PCBP3, PCK2, PCOLCE, PCSK1N, PCYT2, PDE9A, PDLIM7, PDZD7,
PELI3, PFDN4, PFDN5, PGD, PGF, PGLS, PGPEP1, PHF1, PHGDH, PHLDA3, PIK3CD, PIK3IP1, PINK1, PIP4P2, PITPNM1, PKIG, PKN1, PLA2G10, PLA2G15, PLAAT3, PLD3, PLEKHB1, PLEKHF1, PLEKHG6, PLPP2,
PMM1, PNPLA6, POLD4, POLR1D, POLR2H, POP7, POR, PPIC, PPP1R12C, PPP1R35, PPT2, PRADC1, PRAF2, PRDX1, PRDX4, PRDX5, PRDX6, PRPF40B, PRPH, PRRT3, PRSS22, PRSS8, PSAP, PSCA, PSENEN,
PSMB4, PTGR1, PTTG1, PTTG2, PTTG3P, QPRT, RAB17, RAB26, RAB32, RAB39B, RAB3A, RAB3IL1, RAB43, RAB4B, RAB5IF, RABAC1, RAP1GAP, RASA4, RASA4B, RASAL1, RASSF4, RBCK1, RELL2, RETREG2, RHOC,
RILP, RILPL2, RINL, RNASEK, RNF114, RNF181, RNF187, RNF41, RNF5, ROM1, ROMO1, RPAIN, RPL12, RPL15, RPL23, RPL30, RPL31, RPL34, RPL36A, RPL37, RPL37A, RPL37AP8, RPL39, RPL9, RPLP1,
RPLP2, RPS13, RPS14, RPS15A, RPS18, RPS19, RPS21, RPS27, RPS28, RPS5, RPUSD3, RRAGD, RRAS, RTN2, RTN4RL2, S100A10, S100A6, SAP30L, SAT2, SCNN1A, SCPEP1, SDC1, SDCBP2, SDF2, SDHB,
SDR9C7, SEC61B, SELENOM, SEMA4G, SERINC2, SERP1, SH3GL3, SHC1, SHISA4, SIPA1, SIRT2, SIRT6, SLC16A13, SLC38A6, SLC39A13, SLC3A2, SLC48A1, SLC49A4, SLC6A12, SLC6A6, SLC7A11, SLC7A8, SLC8B1, SLCO4A1, SLX1A,
SLX1B, SMARCD3, SMIM1, SMIM14, SMIM26, SMIM29, SMIM30, SMIM5, SNAPIN, SNRPG, SNRPGP15, SNTA1, SOD1, SPACDR, SPG21, SPINT2, SPNS1, SPSB1, SPSB2, SPSB3, SQSTM1, SRD5A1, SRRM3, SRXN1, SSR2,
ST6GALNAC4, ST6GALNAC6, STARD3, STK16, STKLD1, STOML1, STX1A, STX5, SULT1A1, SULT1A2, SULT1A3, SULT1A4, SWI5, SYNE4, TACSTD2, TALDO1, TANGO2, TBC1D17, TBC1D20, TBC1D7, TCEA2, TECPR1, TENT5B, TEX19, TFE3,
TFEB, TGIF1, THAP3, THBS3, THRA, TIMP2, TINCR, TKT, TM2D1, TMC6, TMCC2, TMEM120A, TMEM134, TMEM141, TMEM14B, TMEM14C, TMEM14DP, TMEM14EP, TMEM150A, TMEM160, TMEM179B, TMEM183A, TMEM183BP, TMEM219, TMEM255B,
TMEM256, TMEM258, TMEM265, TMEM37, TMEM40, TMEM45B, TMEM59L, TMEM8B, TMPRSS2, TNNT1, TOM1, TOMM7, TPP1, TPPP, TPRA1, TPST2, TRAFD1, TRAPPC2, TRAPPC3, TRIM16, TRIM16L, TRNP1, TRPT1, TSPAN33, TSPAN4,
TTC9C, TUBA4A, TWF2, TXN, TXNIP, TXNRD1, UAP1L1, UBL5, UBTD1, UBXN1, UBXN6, UGT1A1, UGT1A10, UGT1A3, UGT1A4, UGT1A5, UGT1A6, UGT1A7, UGT1A8, UGT1A9, ULBP1, ULBP2, ULBP3, UPP1, UQCC5,
UQCRB, UQCRH, UQCRHL, UST, VAT1, VEGFA, VPS37D, VPS9D1, WBP2, WFDC2, WIPI1, WSCD1, XKR8, YBEY, YIF1B, YIPF1, YIPF2, YPEL3, ZER1, ZNF205, ZNF32, ZNF358, ZNF706, ZNHIT1, ZSCAN2

Study: PMC5323210
